Organism: Homo sapiens
Source: GenCC gene-disease validity submissions

Genes (1):
- MATR3 (matrin 3): definitive (autosomal dominant, ClinGen) PMID:19344878 PMID:24686783; supportive (autosomal dominant, Orphanet) PMID:19344878

Disease: distal myopathy with vocal cord weakness
Identifier: MONDO:0018951
